VB4
Caenorhabditis elegans, WormBase anatomy annotations

Ventral cord motor neuron, innervates ventral body muscles

Identifier: WBbt:0004638
Parent terms: is a ventral cord neuron; is a VB neuron

Genes expressed here (18):
- cho-1 (High-affinity choline transporter 1): WBPaper00049020
- exc-7 (RRM domain-containing protein): WBPaper00003609; WBPaper00058767 | enriched, WBPaper00061651; WBPaper00066550
- lin-39 (Homeobox protein lin-39): WBPaper00059042; WBPaper00060123; WBPaper00062521 | enriched, WBPaper00066550
- ceh-12 (Homeobox domain-containing protein;Homeobox protein ceh-12): WBPaper00029115; WBPaper00060123 | enriched, WBPaper00061651
- lin-41 (Protein lin-41): WBPaper00061922
- unc-3 (Transcription factor unc-3): WBPaper00059042
- bnc-1 (Basonuclin zinc finger protein homolog): WBPaper00051453 | enriched, WBPaper00061651; WBPaper00066550
- cfi-1 (AT-rich interactive domain-containing protein cfi-1): WBPaper00051453 | enriched, WBPaper00066550
- unc-6 (Netrin unc-6): WBPaper00002378 | enriched, WBPaper00066550
- ptl-1 (Microtubule-associated protein): WBPaper00032203
- acr-5 (Acetylcholine receptor subunit alpha-type acr-5): WBPaper00060815
- acr-2 (Acetylcholine receptor subunit beta-type acr-2): WBPaper00060815
- flp-3 (TPLGTMRF-amide): WBPaper00060815
- unc-17 (Vesicular acetylcholine transporter unc-17): WBPaper00049020 | enriched, WBPaper00061651; WBPaper00066550
- del-1 (Amiloride-sensitive sodium channel subunit alpha;Degenerin del-1): WBPaper00051453 | enriched, WBPaper00066550
- ace-2 (Carboxylic ester hydrolase): WBPaper00049020
- pag-3 (Zinc finger protein GFI1 homolog pag-3): WBPaper00002800; WBPaper00005229
- dbl-1 (Protein dbl-1): WBPaper00003401

Genes expressed here: WBPaper00060123 (21):
ceh-13, mab-5, zfh-2, ceh-74, ceh-21, nsy-7, ceh-20, ceh-48, ceh-38, ceh-89, ceh-82, ceh-100, ceh-18, vab-3, ceh-30, ceh-44, ceh-41, ceh-39, ceh-58, unc-62, ceh-88

Genes expressed here: enriched, WBPaper00061651 (145):
mdh-1, unc-44, flp-9, nssp-21, ccb-1, clip-1, twk-48, T01C1.4, cgp-1, snap-1, eat-6, hil-3, fat-1, oaz-1, ric-4, nanp-1, F40A3.4, mec-12, frm-1, unc-69, azin-1, dars-1, vps-60, unc-76, hil-2,
ran-1, unc-116, hsp-1, pan-1, pdi-6, hsp-16.2, hsp-16.41, let-70, unc-80, F53C3.4, Y55B1BR.6, MTCE.7, ND6, rab-3, F22B5.4, F08G5.3, T19C3.3, aip-1, txt-13, C05C12.6, flp-18, C37C3.2, blos-2, F17C11.11, slfl-5,
chdp-1, dnj-13, F54E4.4, hsp-4, gem-4, ZK287.1, K09F6.10, hxk-1, mdt-26, eef-1A.2, hsp-110, his-72, gpd-2, zig-8, F26H9.5, ttll-12, pab-2, lec-3, drap-1, soem-1, C53C7.5, F53C3.6, ssb-1, ZC155.2, scp-1,
unc-108, rplp-0, enol-1, Y119C1B.3, tbb-2, cpx-1, C30E1.9, hsp-90, F14B4.1, pgk-1, sod-4, R107.5, cdka-1, zip-2, K07C11.7, unc-1, nra-1, rilp-1, ubql-1, tos-1, pdi-3, K09F6.9, aldo-1, ipgm-1, K09F6.13,
F08D12.12, ftt-2, xbp-1, glb-22, rop-1, dhs-17, tpi-1, Y43F8B.2, C01C4.3, Y53F4B.51, M04F3.4, Y53F4B.14, pck-1, flp-11, lep-5, twk-29, mbf-1, tba-2, T28D6.5, spc-1, F45E1.1, pygl-1, ldh-1, nssp-12, cebp-1,
F41B4.3, acly-1, oig-5, crt-1, aqp-7, nssp-78, ubq-1, linc-7, tent-5, cka-2, mec-1, F58B3.6, kpc-1, mvk-1, hmg-1.1, hsp-3, par-5, C24A3.2, hsp-16.11, lgg-1

Genes expressed here: enriched, WBPaper00061651; WBPaper00066550 (50):
F55C12.4 nrx-1 pfk-1.1 cle-1 F52A8.3 mfsd-6 his-24 zyx-1 twk-49 lin-15B VM106R.1 tsp-7 W02C12.2 hsp-70 dmsr-2 unc-13 gar-2 mihp-1 nlp-15 C35B1.2 DH11.5 nep-21 lgc-31 ZK622.5 twk-46
F38B6.2 vnut-1 nlp-71 snb-1 dap-1 C13A2.12 gpc-2 nlp-21 F35A5.8 gpr-158 twk-43 nlp-9 F43C9.2 unc-41 asic-1 W05H12.1 madd-4 lin-15A snt-1 hex-1 F38B6.17 nlp-58 F47D12.3 twk-30 jnk-1

Genes expressed here: enriched, WBPaper00066550 (185):
acox-1.5 acr-15 acs-2 B0361.4 bar-1 ben-1 bug-1 C01F1.6 C04E6.7 C08G9.1 C09G1.4 C11H1.7 C18A11.1 C26D10.6 C44B11.6 C44H4.6 C47E12.12 C47E8.3 C54G7.1 cal-2 calm-1 ccep-135 cdh-1 cest-19 cla-1
clh-2 cls-3 cnnm-3 crb-3 cutl-17 cutl-19 D2085.7 dmsr-4 dmsr-5 dnj-5 dop-3 egl-10 egl-30 ercc-1 F02A9.1 F02A9.7 F08F3.1 F13E9.11 F14B6.2 F19C6.3 F26A3.4 F26F12.3 F29B9.12 F35H12.1 F36G3.2
F39E9.7 F43G6.4 F46C8.3 F47F2.1 F47G4.4 F54E4.3 F57B1.5 F57B7.2 F58F9.1 F59B8.1 far-1 far-2 feh-1 flp-16 frpr-13 gcy-12 glb-2 glb-7 gnrr-4 gta-1 H10E21.5 H35B03.1 hecw-1 hum-1 ina-1
K01F9.2 K03H6.5 K09E4.4 K11H12.7 kin-1 kvs-1 kvs-2 lact-5 lelo-2 lgc-46 lgc-57 linc-25 linc-35 lron-3 M03E7.1 M03F8.6 marc-5 mbl-1 mca-3 mgl-3 mig-1 nca-2 ncam-1 ncx-2 nep-11
nlp-14 npr-37 npr-43 nssp-11 nssp-19 nssp-20 nssp-57 nssp-70 pck-2 pde-4 pdfr-1 pezo-1 pfkb-1.2 phac-1 pmp-3 pqn-52 prk-1 pxd-1 R04E5.8 R13H4.5 ret-1 rfip-1 rgs-4 rpl-17 rpy-1
rskd-1 sax-7 sca-1 seb-3 slc-17.2 slo-2 sng-1 sos-1 sto-6 sulp-2 syg-2 T02E1.8 T05H10.8 T10C6.7 T13H5.1 T14B4.8 T15B12.1 T19C4.5 T23F2.3 T28B8.1 tag-180 tag-68 tbc-17 tlk-1 tlp-1
tns-1 tol-1 tpst-1 tre-2 trhr-1 trp-1 ttbk-7 twk-13 twk-35 twk-40 twk-7 unc-112 unc-2 unc-53 unc-54 unc-58 unc-77 vab-1 vab-23 vab-8 vab-9 W02B8.1 W06F12.2 Y18H1A.18 Y32F6A.4
Y46D2A.1 Y53F4B.45 Y54E2A.10 Y67D8C.9 Y76B12C.9 Y97E10C.1 zig-10 ZK1320.13 zoo-1 ztf-26
